Gene group: A-kinase anchoring proteins (AKAP)
Species: Homo sapiens
Database: HGNC gene groups
Description: The A-kinase anchor proteins (AKAPs) are a group of structurally diverse proteins, which have the common function of binding to the regulatory subunit of protein kinase A (PKA) and confining the holoenzyme to discrete locations within the cell. References: PMID:20150326, PMID:27028580.
Identifier: HGNC group 396

Members (32):
- AKAP1 (A-kinase anchoring protein 1)
- AKAP8 (A-kinase anchoring protein 8)
- AKAP14 (A-kinase anchoring protein 14)
- WASF1 (WASP family member 1)
- AKAP10 (A-kinase anchoring protein 10)
- PDE4DIP (phosphodiesterase 4D interacting protein)
- RAB32 (RAB32, member RAS oncogene family)
- SYNM (synemin)
- NF2 (NF2, moesin-ezrin-radixin like (MERLIN) tumor suppressor)
- AKAP11 (A-kinase anchoring protein 11)
- PALM2AKAP2 (PALM2 and AKAP2 fusion)
- AKAP6 (A-kinase anchoring protein 6)
- AKAP17BP (A-kinase anchoring protein 17B, pseudogene)
- ARFGEF2 (ARF guanine nucleotide exchange factor 2)
- CBFA2T3 (CBFA2/RUNX1 partner transcriptional co-repressor 3)
- AKAP19 (A-kinase anchoring protein 19)
- AKAP17A (A-kinase anchoring protein 17A)
- EZR (ezrin)
- MYRIP (myosin VIIA and Rab interacting protein)
- AKAP13 (A-kinase anchoring protein 13)
- ACBD3 (acyl-CoA binding domain containing 3)
- AKAP12 (A-kinase anchoring protein 12)
- AKAP3 (A-kinase anchoring protein 3)
- AKAP7 (A-kinase anchoring protein 7)
- AKAP4 (A-kinase anchoring protein 4)
- CMYA5 (cardiomyopathy associated 5)
- AKAP5 (A-kinase anchoring protein 5)
- NBEA (neurobeachin)
- MYO7A (myosin VIIA)
- SPHKAP (SPHK1 interactor, AKAP domain containing)
- AKAP9 (A-kinase anchoring protein 9)
- MAP2 (microtubule associated protein 2)
